# miR-142-3p.1

Organism: Homo sapiens
Source: TargetScan Human 7.2
Method: predicted from conserved seed matches in 3' UTRs; 8mer sites are usually the strongest, then 7mer-m8 and 7mer-A1

Predicted targets whose best site is 7mer-a1 (95):
AC012123.1, PHF12, BTLA, IL1RAPL1, NFIB, HIPK1, RASSF3, ACBD5, RBMS1, RAB12, ZFP91, MEIS1, KCNJ6, ATXN2, TBL1XR1, PMAIP1, PHAF1, KLF13, THSD4, MARCHF1, RREB1, PPP3R1, LRRC59, TAGAP, RSF1,
MYH9, ASAP2, CIITA, CHMP3, BCL2L1, NOL4L, JMJD7-PLA2G4B, MYO5A, ZEB1, PRRG1, ANKFY1, MEF2C, C6orf47, STX7, GFAP, CHRNE, IL6ST, DHX30, ARHGAP12, IL7R, CLCN5, FOXO1, FBXO45, NOL7, MMGT1,
RNF103-CHMP3, TMEFF2, NHSL1, DIDO1, STIMATE, ZCCHC24, LRP1B, SEMA5B, PAN3, ZFR, NR3C1, ARRDC3, ABCD3, ITPKB, MARK3, ABCA9, PPP3CA, XIAP, TXLNA, LRRC17, NSUN3, BIRC3, ZNF644, TESK2, ZNF827,
LMO3, ZFP36L2, RAB11A, PGRMC2, ZZZ3, IPO7, ATXN7, TGFB2, ITPR3, JMJD1C, PICALM, INHBA, SP4, GPCPD1, TBC1D2B, POMGNT1, RAB1A, AKIRIN2, CELF2, PAFAH1B2

Predicted targets whose best site is 7mer-m8 (129):
- ABI2 (abl interactor 2)
- ABL2 (ABL proto-oncogene 2, non-receptor tyrosine kinase)
- ADAMTS3 (ADAM metallopeptidase with thrombospondin type 1 motif 3)
- ADCY9 (adenylate cyclase 9)
- AKT1S1 (AKT1 substrate 1)
- ANKS1A (ankyrin repeat and sterile alpha motif domain containing 1A)
- AP5M1 (adaptor related protein complex 5 subunit mu 1)
- ARHGEF2 (Rho/Rac guanine nucleotide exchange factor 2)
- ARID5B (AT-rich interaction domain 5B)
- ARK2N (arkadia (RNF111) N-terminal like PKA signaling regulator 2N)
- ARL1 (ARF like GTPase 1)
- ARL15 (ARF like GTPase 15)
- ASB7 (ankyrin repeat and SOCS box containing 7)
- ASH1L (ASH1 like histone lysine methyltransferase)
- ATG16L1 (autophagy related 16 like 1)
- BACH1 (BTB domain and CNC homolog 1)
- CA5B (carbonic anhydrase 5B)
- CCDC6 (coiled-coil domain containing 6)
- CCNJ (cyclin J)
- CFL2 (cofilin 2)
- CHURC1-FNTB (CHURC1-FNTB readthrough)
- COL24A1 (collagen type XXIV alpha 1 chain)
- COPG1 (coat protein complex I subunit gamma 1)
- CRK (CRK proto-oncogene, adaptor protein)
- CRTAM (cytotoxic and regulatory T cell molecule)
- CTNND1 (catenin delta 1)
- DNAAF9 (dynein axonemal assembly factor 9)
- DYNC1LI2 (dynein cytoplasmic 1 light intermediate chain 2)
- EDEM3 (ER degradation enhancing alpha-mannosidase like protein 3)
- EHF (ETS homologous factor)
- EML4 (EMAP like 4)
- ERG (ETS transcription factor ERG)
- FAM241A (family with sequence similarity 241 member A)
- FBXO21 (F-box protein 21)
- FLVCR1 (FLVCR choline and heme transporter 1)
- FMNL2 (formin like 2)
- FNBP1L (formin binding protein 1 like)
- FNDC3A (fibronectin type III domain containing 3A)
- FNTB (farnesyltransferase, CAAX box, subunit beta)
- GAB1 (GRB2 associated binding protein 1)
- GNAS (GNAS complex locus)
- GPR137C (G protein-coupled receptor 137C)
- GTF2A1 (general transcription factor IIA subunit 1)
- HMGB1 (high mobility group box 1)
- HNRNPC (heterogeneous nuclear ribonucleoprotein C)
- ITGA8 (integrin subunit alpha 8)
- KAT7 (lysine acetyltransferase 7)
- KCNS2 (potassium voltage-gated channel modifier subfamily S member 2)
- KDM6A (lysine demethylase 6A)
- KMT2A (lysine methyltransferase 2A)
- LCOR (ligand dependent nuclear receptor corepressor)
- LLGL2 (LLGL scribble cell polarity complex component 2)
- LPP (LIM domain containing preferred translocation partner in lipoma)
- LRRC1 (leucine rich repeat containing 1)
- MAP2 (microtubule associated protein 2)
- MAP4K3 (mitogen-activated protein kinase kinase kinase kinase 3)
- MGAT4A (alpha-1,3-mannosyl-glycoprotein 4-beta-N-acetylglucosaminyltransferase A)
- MORF4L1 (mortality factor 4 like 1)
- MRFAP1 (Morf4 family associated protein 1)
- MTCH1 (mitochondrial carrier 1)
- NDC1 (NDC1 transmembrane nucleoporin)
- P2RY1 (purinergic receptor P2Y1)
- PARD6B (par-6 family cell polarity regulator beta)
- PARP8 (poly(ADP-ribose) polymerase family member 8)
- PCGF3 (polycomb group ring finger 3)
- PDE8A (phosphodiesterase 8A)
- PIK3CG (phosphatidylinositol-4,5-bisphosphate 3-kinase catalytic subunit gamma)
- PIK3R6 (phosphoinositide-3-kinase regulatory subunit 6)
- PIP4P1 (phosphatidylinositol-4,5-bisphosphate 4-phosphatase 1)
- PLCB1 (phospholipase C beta 1)
- PLEKHA3 (pleckstrin homology domain containing A3)
- PPP1R15B (protein phosphatase 1 regulatory subunit 15B)
- PSMB5 (proteasome 20S subunit beta 5)
- PSMD11 (proteasome 26S subunit, non-ATPase 11)
- PURB (purine rich element binding protein B)
- QKI (QKI, KH domain containing RNA binding)
- RAB11FIP2 (RAB11 family interacting protein 2)
- RAB3D (RAB3D, member RAS oncogene family)
- RAB40C (RAB40C, member RAS oncogene family)
- RAP1GAP2 (RAP1 GTPase activating protein 2)
- RBM47 (RNA binding motif protein 47)
- RGL2 (ral guanine nucleotide dissociation stimulator like 2)
- RHEB (Ras homolog, mTORC1 binding)
- RICTOR (RPTOR independent companion of MTOR complex 2)
- RIMKLB (ribosomal modification protein rimK like family member B)
- RNF24 (ring finger protein 24)
- RNF38 (ring finger protein 38)
- RTL8A (retrotransposon Gag like 8A)
- RTL8C (retrotransposon Gag like 8C)
- SERP1 (stress associated endoplasmic reticulum protein 1)
- SETD1B (SET domain containing 1B, histone lysine methyltransferase)
- SH3GLB1 (SH3 domain containing GRB2 like, endophilin B1)
- SIK1 (salt inducible kinase 1)
- SIK2 (salt inducible kinase 2)
- SKP1 (S-phase kinase associated protein 1)
- SLC17A5 (solute carrier family 17 member 5)
- SLC25A22 (solute carrier family 25 member 22)
- SLC38A4 (solute carrier family 38 member 4)
- SLC6A11 (solute carrier family 6 member 11)
- SLC7A11 (solute carrier family 7 member 11)
- SLCO4C1 (solute carrier organic anion transporter family member 4C1)
- SMUG1 (single-strand-selective monofunctional uracil-DNA glycosylase 1)
- SNX18 (sorting nexin 18)
- SOCS6 (suppressor of cytokine signaling 6)
- SOX11 (SRY-box transcription factor 11)
- SPNS1 (SPNS lysolipid transporter 1, lysophospholipid)
- SPPL2A (signal peptide peptidase like 2A)
- SPRED1 (sprouty related EVH1 domain containing 1)
- SS18 (SS18 subunit of BAF chromatin remodeling complex)
- STAM2 (signal transducing adaptor molecule 2)
- SYPL1 (synaptophysin like 1)
- TEAD1 (TEA domain transcription factor 1)
- TFG (trafficking from ER to golgi regulator)
- TIPARP (TCDD inducible poly(ADP-ribose) polymerase)
- TIRAP (TIR domain containing adaptor protein)
- TMEM115 (transmembrane protein 115)
- TP53INP2 (tumor protein p53 inducible nuclear protein 2)
- TPM4 (tropomyosin 4)
- TTBK2 (tau tubulin kinase 2)
- UNKL (unk like zinc finger)
- UTY (ubiquitously transcribed tetratricopeptide repeat containing, Y-linked)
- VAMP3 (vesicle associated membrane protein 3)
- VANGL1 (VANGL planar cell polarity protein 1)
- WASL (WASP like actin nucleation promoting factor)
- XPO1 (exportin 1)
- ZBTB10 (zinc finger and BTB domain containing 10)
- ZNF395 (zinc finger protein 395)
- ZNF618 (zinc finger protein 618)
- ZNF652 (zinc finger protein 652)

Predicted targets whose best site is 8mer (159):
BRWD3 CCNT2 MLXIP MYH10 KIF5B PPP1R10 AFF2 KDELR2 NCK2 CLOCK ATP1B1 HEATR5A STAU1 INPP5A S1PR3 BCLAF1 ZEB2 C9orf72 SH2B1 SOX5 CTTN SLC35A1 SERAC1 KAT2B BTBD7
TWF1 RAB3A MIGA1 RBM27 COG4 CDC14A BAZ1A NKX2-3 NUCKS1 RARG CNIH4 DCUN1D4 PTBP3 SP8 C5orf24 TAOK1 BNC2 RAC1 STX12 FKBP1A IPMK FOXO4 PROX1 AFF1 CD84
ZNF217 IER3 NSF FBXO3 STRN3 RLF TMEM59 ANKRD11 NSD3 RHOBTB3 GNAQ NR2F6 ATP2A2 HHIP HECTD1 ZNF831 MTMR9 CPEB2 RNF157 LRRC32 ZMYND8 WIZ MORF4L2 MSI2 TENT4A
TEX2 ITGB8 MOB4 RFWD3 RAB2A ARHGEF12 ANKRD40 ANKRD33B EPN1 TMED7 PRLR HSPE1-MOB4 GFI1 UTRN SUCO PDE4B ATF7IP ELOA SMG1 PATZ1 FAM114A1 RPRD1A MBD6 MYLK USP6NL
IRAK1 TNKS HMGA1 COPS7A PROM1 NR1D2 CASK SLC37A3 MANBAL CXADR MOCS1 SLC1A3 ANK3 BACH2 STAM ERC1 MAP3K11 ITGAV PPP1R37 SGK1 ZBTB20 TMEM200B TNRC18 RBFOX2 SLC35F5
SEC22A ZBTB41 PUM1 GOLGA1 CLIC4 ROCK2 WNK3 GPRIN3 TARDBP TAB2 APC TSEN34 GNB2 ACVR2A CLTA CYSLTR2 TASOR2 SLC49A4 GHR MARCKS HMGA2 ZCCHC14 PCDHB15 TET3 RERE
HAVCR1 TGFBR1 BMAL1 PTPN23 TBL1X BOD1 MAP2K6 CASZ1 ATXN1L
